# NKX3-2 (NK3 homeobox 2)

Organism: Homo sapiens
Source: ChEA3 tissue library, breast
Content: genes co-expressed with the factor in samples of this tissue

Co-expressed genes (300):
RP11-364B14.3, RP11-745K9.2, TGFBR3L, CSH1, IGHV3-57, CSH2, ECEL1P1, RP11-726G23.11, OR2T1, TUBBP8, HMGA1P7, RP11-272J7.6, AC006499.4, IGKV1OR2-3, RP11-586K12.5, SNAI1P1, TMEFF2, CTD-3051L14.13, MAGEA7P, RP4-775D17.1, OR51A9P, RP4-659I19.1, HMHB1, GAPDHP49, RP3-358H7.1,
RP11-282M16.1, APOL5, AC092570.3, OR51A6P, FAM166AP9, NANOS2, ARF4P3, RP11-615J4.4, RP11-195F19.5, ZYG11AP1, FTLP12, RP11-485B17.9, RP11-145A3.4, TRAV22, BPIFC, OR51C4P, AC006499.5, AC006509.4, DPP3P1, CTB-60E11.12, CTD-2224J9.7, CTD-2183H9.7, RP11-537I16.2, AC018880.1, RP11-944L7.6,
IFIT1P1, AC009948.7, CRYGC, AQP7P3, HAUS1P3, SERPINA13P, MAGEB3, RPL35P9, KRT18P29, PGBDF, SKOR1, CCND2P1, RP11-231P20.6, CPA1, RP11-1315F8.2, RANP7, AVP, SMARCE1P2, MTCO2P31, KRT18P15, RP11-14J7.7, ST13P6, RABAC1, CELP, CCDC42,
OR4F21, RP11-192I24.1, CH17-53B9.4, STK31, CDX1, WFDC5, FAM231C, RP3-468B3.4, CT47A1, ZNF169, RP11-63P12.2, RP11-326I11.1, RP3-431A14.4, CTD-2299I21.1, PSAPL1, BTF3L4P1, DRD5P1, RP11-72M10.5, RP11-549A6.1, RP11-598D12.4, WDR95P, RPL14P5, OR52J2P, RP11-374I15.1, VN1R7P,
OR4K4P, RP11-460B17.1, ZNF534, FAM166AP2, AC009303.3, CLDN24, DRD5, BTF3L4P4, MEF2AP1, TERF1P3, AKNAD1, CYP2C61P, AQP7P4, FCHO1, PRDX3P2, DYNLL1P4, RP11-323K10.1, AC019178.2, RP13-565O16.2, SLC2A6, OR10G7, FERRY3, TVP23BP1, IGLV3-29, RP11-157E21.2,
SETP21, CAMKMT, PRR23D1, RP11-244F12.1, THAP2, TBC1D3P2, DIPK1C, AC007016.3, PRR23D2, OTUD7A, POM121L1P, UNC119, OR5P4P, PPIAP10, POM121L8P, PEX12, SERPINA9, TOR2A, ANKRD62, GPR32P1, RP11-1006G14.5, IPMKP1, RP11-864N7.1, CRP, RP11-529I21.2,
GOLGA8T, CTC-463N11.1, AC013467.1, HNRNPA1P43, RP11-421N10.1, OR4A8, ELK2AP, FAM90A13, RP11-690I21.1, KRTAP5-2, RP11-244E17.1, BRS3, OR5K1, TMA16, TRBV4-2, RHO, CNGA4, GNPATP, MRTFA, RP11-454P7.3, KRT84, CLUHP4, PLA2G2C, HPCAL4, RP11-386I14.2,
RAB1C, DHH, OXT, CTD-2008P7.6, AC009477.7, EBLN1, NHLH2, ELK2BP, HMGB3P10, UBE2S, RP11-1223D19.5, HSPA8P20, SIDT1, FBL, PUDPP2, P2RX5, KCNK17, AC004066.2, OSM, MCCD1P1, AANAT, SH3RF3, RP11-424E7.3, OR4D11, TRBV6-2,
LRRTM3, NAA16, TRBV6-3, EEF1GP4, STK10, RP11-320N7.1, ANGPTL5, OXCT2P1, C10orf71, TRIM53BP, OPALIN, ALK, ELOCP18, MMP21, AP000647.3, ARSLP1, RRN3P2, QSOX2, PLK5, RP11-390M11.1, GML, RP1-19N1.1, AC006033.22, RP11-90H3.1, PSG8,
OR10G4, RP11-567G24.1, SMIM43, AC009945.4, U66059.29, RP11-266L9.3, WDR82, HNRNPA1P66, RP11-64K10.1, RP11-793L10.1, BCAP31P2, RP5-905H7.7, RPS17P15, RP11-140C5.3, CT55, PIK3IP1, SLC9C2, RP11-114H7.2, TOR4A, GPR84, RP11-350D23.4, WNT1, OR52W1, RP11-382D8.5, LDLRAD2,
DNAH7, FP325317.1, AC092646.1, FLG, ESRRAP1, SLCO1A2, AOX3P, GALP, EI24P3, CLXN, GPAT2, KLHDC8A, EIF3G, NAA30, SYS1, TPI1, OR4M1, RP11-708J19.3, TRIM54, PSTPIP1, RP11-744D14.1, ICE2P2, CYP26C1, RP5-878I13.1, MMP20,
ZBTB22, RP11-24M17.5, COL23A1, SP9, RP11-529A4.4, AKAP1, KRT8P41, KRTAP10-7, KIR2DP1, ASB9P1, VPS37C, CYP4F3, CSTP2, FSCN2, TRIM43CP, POU5F1B, RP11-736N17.11, RPL11P5, SH3D19, AIPL1, RNF19BPX, DSCAML1, SOAT1, RP11-468O2.1, KB-1396H2.2
